Relations of Homo sapiens DCLK1 in curated interaction databases, through Pathway Commons

DCLK1 interacts with AFDN (IntAct/BioGRID) [PMID 27173435]; AGAP1 (IntAct/BioGRID) [PMID 27173435]; ANKRD34A (IntAct/BioGRID) [PMID 27173435]; APP (BioGRID) [PMID 21832049]; ARHGEF2 (BioGRID) [PMID 29089450]; CAMSAP2 (IntAct/BioGRID) [PMID 27173435]; CBY1 (IntAct/BioGRID) [PMID 27173435]; CDC23 (IntAct/BioGRID) [PMID 32296183]; CDC25B (IntAct/BioGRID) [PMID 27173435]; CDC25C (IntAct/BioGRID) [PMID 27173435]; CDCA8 (IntAct/BioGRID) [PMID 26186194, 28514442, 33961781]; CDK16 (IntAct/BioGRID) [PMID 27173435]; CDK5RAP2 (IntAct) [PMID 35709258]; CEP128 (IntAct/BioGRID) [PMID 26638075]; CEP170 (IntAct/BioGRID) [PMID 26638075]; CEP63 (IntAct) [PMID 35709258]; CFTR (BioGRID) [PMID 17110338]; CGN (IntAct/BioGRID) [PMID 27173435]; CIC (BioGRID) [PMID 29844126]; DCAF5 (IntAct/BioGRID) [PMID 32707033]; DCTN1 (IntAct/BioGRID) [PMID 26638075, 34079125]; DCX (IntAct/BioGRID) [PMID 26186194, 28514442, 32707033, 33961781]; DDB1 (IntAct/BioGRID) [PMID 32707033]; DENND1A (IntAct/BioGRID) [PMID 27173435]; DENND4A (IntAct/BioGRID) [PMID 27173435].
DCLK1 interacts with DENND4C (IntAct/BioGRID) [PMID 27173435]; DEPDC1B (IntAct/BioGRID) [PMID 27173435]; DGUOK (IntAct/BioGRID) [PMID 26186194, 28514442, 33961781]; DISC1 (IntAct) [PMID 31413325]; DNAAF2 (IntAct/BioGRID) [PMID 26186194, 28514442, 33961781]; EDC3 (IntAct/BioGRID) [PMID 27173435]; EFHC2 (IntAct/BioGRID) [PMID 32296183]; EIF3L (IntAct/BioGRID) [PMID 32707033]; EIF4E2 (IntAct/BioGRID) [PMID 27173435]; ESR1 (IntAct/BioGRID) [PMID 31527615]; EZH2 (BioGRID) [PMID 36517590]; FAM110A (IntAct/BioGRID) [PMID 27173435]; FAM110B (IntAct/BioGRID) [PMID 27173435]; FAM47E (IntAct) [PMID 33376131]; FAM53C (IntAct/BioGRID) [PMID 27173435]; FBLIM1 (BioGRID) [PMID 33961781]; FEM1A (IntAct/BioGRID) [PMID 32707033]; FEM1C (IntAct/BioGRID) [PMID 32707033]; G3BP2 (IntAct/BioGRID) [PMID 32707033]; GAB2 (IntAct/BioGRID) [PMID 27173435]; GIGYF1 (IntAct/BioGRID) [PMID 27173435]; GIGYF2 (IntAct/BioGRID) [PMID 27173435]; GPM6A (BioGRID) [PMID 33961781]; HAX1 (IntAct/BioGRID) [PMID 26186194, 28514442, 33961781]; HDAC4 (IntAct/BioGRID) [PMID 27173435].
DCLK1 interacts with HDAC7 (IntAct/BioGRID) [PMID 27173435]; IMMP2L (IntAct/BioGRID) [PMID 31617661]; INPP5E (IntAct/BioGRID) [PMID 27173435]; KCTD3 (IntAct/BioGRID) [PMID 27173435]; KIF13B (IntAct/BioGRID) [PMID 27173435]; KIF1C (IntAct/BioGRID) [PMID 27173435]; KLHL15 (IntAct/BioGRID) [PMID 33199366]; KSR1 (IntAct/BioGRID) [PMID 27173435]; LARP1 (IntAct/BioGRID) [PMID 27173435]; LCA5 (IntAct/BioGRID) [PMID 26638075]; LIMA1 (IntAct/BioGRID) [PMID 27173435]; LPIN3 (IntAct/BioGRID) [PMID 27173435]; LRFN1 (IntAct/BioGRID) [PMID 27173435]; LRP2 (IntAct/BioGRID) [PMID 32707033]; MAGI1 (IntAct/BioGRID) [PMID 27173435]; MAP3K21 (IntAct/BioGRID) [PMID 27173435]; MAPKAP1 (IntAct/BioGRID) [PMID 27173435]; MAPRE3 (BioGRID) [PMID 34079125]; MAPT (IntAct) [PMID 35063084]; MAST3 (IntAct/BioGRID) [PMID 27173435]; MCM2 (IntAct/BioGRID) [PMID 32707033]; MCM7 (IntAct/BioGRID) [PMID 32707033]; MELK (IntAct/BioGRID) [PMID 27173435]; MYC (IntAct/BioGRID) [PMID 20195357, 35013218]; NADK (IntAct/BioGRID) [PMID 27173435].
DCLK1 interacts with NAV1 (IntAct/BioGRID) [PMID 27173435]; NF1 (IntAct/BioGRID) [PMID 27173435]; NUFIP1 (IntAct/BioGRID) [PMID 26186194, 28514442, 33961781]; PHLDB2 (IntAct/BioGRID) [PMID 27173435]; PLEKHA4 (BioGRID) [PMID 31091453]; PLEKHA5 (IntAct/BioGRID) [PMID 27173435]; PLEKHA7 (IntAct/BioGRID) [PMID 27173435]; PPM1H (IntAct/BioGRID) [PMID 27173435]; PPP1CA (IntAct/BioGRID) [PMID 32707033]; PPP1R9A (IntAct/BioGRID) [PMID 32707033]; PPP1R9B (IntAct/BioGRID) [PMID 32707033]; PPP2R1A (IntAct/BioGRID) [PMID 32707033]; PPP2R1B (IntAct/BioGRID) [PMID 32707033]; PPP2R2A (IntAct/BioGRID) [PMID 32707033]; PRMT5 (IntAct) [PMID 33376131]; PTPN14 (IntAct/BioGRID) [PMID 27173435]; RAB3IP (IntAct/BioGRID) [PMID 27173435]; RASAL2 (IntAct/BioGRID) [PMID 27173435]; RPTOR (IntAct/BioGRID) [PMID 27173435]; RTKN (IntAct/BioGRID) [PMID 27173435]; SH3BP4 (IntAct/BioGRID) [PMID 27173435]; SH3PXD2A (IntAct/BioGRID) [PMID 27173435]; SH3RF3 (IntAct/BioGRID) [PMID 27173435]; SIPA1L1 (IntAct/BioGRID) [PMID 27173435]; SLC4A1AP (BioGRID) [PMID 26344197].
DCLK1 interacts with SNCA (IntAct) [PMID 31748376]; SPICE1 (IntAct/BioGRID) [PMID 26638075]; SRGAP2 (IntAct/BioGRID) [PMID 27173435]; SRSF12 (IntAct/BioGRID) [PMID 27173435]; STARD13 (IntAct/BioGRID) [PMID 27173435]; SYDE1 (IntAct/BioGRID) [PMID 27173435]; TBC1D25 (IntAct/BioGRID) [PMID 27173435]; TESK2 (IntAct/BioGRID) [PMID 27173435]; TIAM1 (IntAct/BioGRID) [PMID 27173435]; TNK2 (IntAct/BioGRID) [PMID 32707033]; TRIM36 (BioGRID) [PMID 34079125]; TRIM67 (BioGRID) [PMID 36215168]; TRIP6 (IntAct/BioGRID) [PMID 32707033]; USP21 (IntAct/BioGRID) [PMID 27173435]; VPS26C (IntAct) [PMID 35914814]; YWHAB (IntAct/BioGRID) [PMID 36931259]; YWHAE (IntAct/BioGRID) [PMID 36931259]; YWHAG (IntAct/BioGRID) [PMID 36931259]; YWHAH (IntAct/BioGRID) [PMID 36931259]; YWHAQ (IntAct/BioGRID) [PMID 36931259]; YWHAZ (IntAct/BioGRID) [PMID 36931259]; ZBTB21 (IntAct/BioGRID) [PMID 27173435]; ZNF638 (IntAct/BioGRID) [PMID 27173435].